# abolished flocculation during vegetative growth

Organism: Schizosaccharomyces pombe
Source: PomBase single-locus phenotype annotations

A cell adhesion phenotype observed in the vegetative growth phase of the life cycle in which flocculation does not occur in conditions where wild-type cells floculate. Flocculation is the non-sexual aggregation of cells.

Genes whose perturbation gives this phenotype (5):
- amk2 (serine/threonine protein kinase AMPK (beta) regulatory subunit Amk2): amk2delta (deletion, microscopy) PMID:35924983
- mub1 (MYND-type zinc finger protein Mub1): mub1delta (deletion, microscopy) PMID:35924983
- scr1 (DNA-binding transcription repressor, glucose sensing, Scr1): scr1+ (wild_type, Overexpression, microscopy) PMID:35924983
- sds23 (protein sds23): sds23delta (deletion, microscopy) PMID:35924983
- ubr1 (N-end-recognizing protein, UBR ubiquitin-protein ligase E3 Ubr1): ubr1delta (deletion, microscopy) PMID:35924983

Identifier: FYPO:0009112
Parent terms: is a abnormal cell adhesion during vegetative growth
